# P8.aaa

Organism: Caenorhabditis elegans
Source: WormBase anatomy annotations

post-embryonic cell of pedigree P8.aaa

Genes expressed here (2):
- mab-5 (Homeobox protein mab-5): WBPaper00001798
- pag-3 (Zinc finger protein GFI1 homolog pag-3): WBPaper00002800; WBPaper00005229

Identifier: WBbt:0007268
Parent terms: is a post-embryonic cell
